Disease: nephronophthisis 2
Species: Mus musculus
Database: Alliance of Genome Resources disease annotations
Description: A nephronophthisis that has material basis in homozygous or compound heterozygous mutation in the INVS gene on chromosome 9q31.
Identifier: DOID:0111113
Synonyms: infantile nephronophthisis; infantile nephronophthisis 2; NPH2; NPHP2
Parent terms: is a nephronophthisis
Evidence codes: IEA electronic annotation; TAS traceable author statement

Associated genes (1):
- Invs (inversin): implicated, TAS (Invs<inv>) PMID:15213262 | implicated via orthology, IEA based on INVS (Hsa)
